Gene set: pdia3
Organism: Homo sapiens
Source: Harmonizome dataset GeneRIF Biological Term Annotations
Set type: biological term
Association: gene-biological term associations from literature-supported statements describing functions of genes
Measurement: association by literature curation
protein disulfide isomerase family A, member 3. This gene encodes a protein of the endoplasmic reticulum that interacts with lectin chaperones calreticulin and calnexin to modulate folding of newly synthesized glycoproteins. The protein was once thought to be a phospholipase; however, it has been demonstrated that the protein actually has protein disulfide isomerase activity. It is thought that complexes of lectins and this protein mediate protein folding by promoting formation of disulfide bonds in their glycoprotein substrates. [provided by RefSeq, Jul 2008] (NCBI Entrez Gene Database, 2923)

Genes (6):
- HNRNPH1 (heterogeneous nuclear ribonucleoprotein H1)
- HSPA5 (heat shock protein family A (Hsp70) member 5)
- IL11 (interleukin 11)
- MAP3K5 (mitogen-activated protein kinase kinase kinase 5)
- PDIA3 (protein disulfide isomerase family A member 3)
- TNF (tumor necrosis factor)
